cytoplasmic side of trans-Golgi network membrane
Rattus norvegicus, Gene Ontology annotations

The leaflet of the trans-Golgi network membrane that faces the cytoplasm, including any protein embedded in, attached to, or peripherally associated with it. This is the site of interaction where cytoplasmic proteins interact with proteins involved in vesicle formation and targeting.

Identifier: GO:0160281
Synonyms: cytoplasmic face of trans-Golgi network membrane; cytoplasmic leaflet of trans-Golgi network membrane; cytoplasmic side of trans-Golgi network
Parent terms: is a cytoplasmic side of membrane; part of trans-Golgi network membrane
Aspect: cellular component
Evidence codes: IEA electronic annotation; ISO sequence orthology

Genes annotated directly (3):
- Arf1 (ARF GTPase 1): is active in, ISO
- Cerk (ceramide kinase): is active in, IEA; ISO
- Pi4kb (phosphatidylinositol 4-kinase beta): is active in, ISO
